Organism: Danio rerio
Source: FishEnrichr library GO Biological Process GeneRIF Predicted zscore
Set type: genes predicted for the term from their co-expression with genes already linked to it

Genes (73):
- dzip1l (DAZ interacting zinc finger protein 1 like)
- nusap1 (nucleolar and spindle associated protein 1)
- krt8 (keratin 8)
- cfap298 (cilia and flagella associated protein 298)
- aldh1a2 (aldehyde dehydrogenase 1 family, member A2)
- pgr (progesterone receptor)
- daw1 (dynein assembly factor with WD repeats 1)
- cfap53 (cilia and flagella associated protein 53)
- mthfd1b (methylenetetrahydrofolate dehydrogenase (NADP+ dependent) 1b)
- akt2 (AKT serine/threonine kinase 2)
- slc2a10 (solute carrier family 2 member 10)
- kif17 (kinesin family member 17)
- ephb4b (eph receptor B4b)
- rab11a (RAB11a, member RAS oncogene family)
- rnf213a (ring finger protein 213a)
- odad3 (outer dynein arm docking complex subunit 3)
- tmem67 (transmembrane protein 67)
- lamb1a (laminin subunit beta 1a)
- leg1.1 (liver-enriched gene 1, tandem duplicate 1)
- leg1.2 (liver-enriched gene 1, tandem duplicate 2)
- aspm (assembly factor for spindle microtubules)
- ybx1 (Y box binding protein 1)
- cdkl1 (cyclin dependent kinase like 1 (CDC2 related kinase))
- ehd1b (EH domain containing 1b)
- gpc4 (glypican 4)
- plod1a (procollagen-lysine, 2-oxoglutarate 5-dioxygenase 1a)
- sdc2 (syndecan 2)
- ift56 (intraflagellar transport 56)
- csad (cysteine sulfinic acid decarboxylase)
- igfbp2a (insulin like growth factor binding protein 2a)
- ift54 (intraflagellar transport 54)
- esco2 (establishment of sister chromatid cohesion N-acetyltransferase 2)
- sycp1 (synaptonemal complex protein 1)
- fn1a (fibronectin 1a)
- tp53bp2a (tumor protein p53 binding protein, 2a)
- plxnb2a.1 (plexin b2a, tandem duplicate 1)
- cemip2 (cell migration inducing hyaluronidase 2)
- cetn4 (centrin 4)
- piwil2 (piwi-like RNA-mediated gene silencing 2)
- erbb2 (erb-b2 receptor tyrosine kinase 2)
- cdc14aa (cell division cycle 14Aa)
- met (MET proto-oncogene, receptor tyrosine kinase)
- slco1d1 (solute carrier organic anion transporter family, member 1D1)
- cftr (CF transmembrane conductance regulator)
- gsdf (gonadal somatic cell derived factor)
- cdk1 (cyclin dependent kinase 1)
- ahi1 (Abelson helper integration site 1)
- f10 (coagulation factor X)
- ddx4 (DEAD-box helicase 4)
- drc4 (dynein regulatory complex subunit 4)
- myh10 (myosin, heavy chain 10, non-muscle)
- shbg (sex hormone-binding globulin)
- dnaaf4 (dynein axonemal assembly factor 4)
- igf1 (insulin like growth factor 1)
- cnpy1 (canopy FGF signaling regulator 1)
- eftud2 (elongation factor Tu GTP binding domain containing 2)
- slc16a1b (solute carrier family 16 member 1b)
- stk36 (serine/threonine kinase 36 (fused homolog, Drosophila))
- elavl2 (ELAV like RNA binding protein 2)
- ncln (nicalin)
- prpf8 (pre-mRNA processing factor 8)
- dmrt1 (doublesex and mab-3 related transcription factor 1)
- wls (Wnt ligand secretion mediator)
- amotl2a (angiomotin like 2a)
- tfa (transferrin-a)
- wee1 (WEE1 G2 checkpoint kinase)
- foxa2 (forkhead box A2)
- ift88 (intraflagellar transport 88 homolog)
- ruvbl2 (RuvB-like AAA ATPase 2)
- cep72 (centrosomal protein 72)
- ttll3 (tubulin tyrosine ligase-like family, member 3)
- foxj1a (forkhead box J1a)
- cxadr (CXADR cell adhesion molecule)

Set: pronephric duct morphogenesis (GO:0039023)
